Organism: Saccharomyces cerevisiae
Source: YeastEnrichr library GO Biological Process 2018
Set type: genes annotated to a Gene Ontology biological process

Genes (16):
- CRZ1 (DNA-binding transcription factor CRZ1)
- CLB6 (B-type cyclin CLB6)
- PDR3 (drug-responsive transcription factor PDR3)
- CLN3 (cyclin CLN3)
- CLB4 (B-type cyclin CLB4)
- CDC28 (cyclin-dependent serine/threonine-protein kinase CDC28)
- NSE4 (Smc5-Smc6 complex subunit NSE4)
- CLB3 (B-type cyclin CLB3)
- ETT1 (Ett1p)
- CLN2 (cyclin CLN2)
- KOG1 (ubiquitin-binding TORC1 subunit KOG1)
- CLB5 (B-type cyclin CLB5)
- CLB1 (B-type cyclin CLB1)
- CLN1 (cyclin CLN1)
- PDR1 (drug-responsive transcription factor PDR1)
- CLB2 (B-type cyclin CLB2)

Set: positive regulation of cellular process (GO:0048522)
